microRNA set: poly(U)-specific exoribonuclease activity, producing 3' uridine cyclic phosphate ends (GO:1990838)
Species: Homo sapiens
Database: miEAA, GO Annotations indirect mature

microRNAs (19):
- hsa-miR-6758-5p
- hsa-miR-6856-5p
- hsa-miR-6825-5p
- hsa-miR-26b-5p
- hsa-miR-26a-5p
- hsa-miR-3150b-3p
- hsa-miR-7106-5p
- hsa-miR-4306
- hsa-miR-3916
- hsa-miR-4524a-3p
- hsa-miR-4779
- hsa-miR-6859-5p
- hsa-miR-4784
- hsa-miR-185-5p
- hsa-miR-4644
- hsa-miR-3125
- hsa-miR-4524b-3p
- hsa-miR-765
- hsa-miR-6077
